Gene set: mcm7
Species: Homo sapiens
Database: Harmonizome dataset GeneRIF Biological Term Annotations
Description: minichromosome maintenance complex component 7. The protein encoded by this gene is one of the highly conserved mini-chromosome maintenance proteins (MCM) that are essential for the initiation of eukaryotic genome replication. The hexameric protein complex formed by the MCM proteins is a key component of the pre-replication complex (pre_RC) and may be involved in the formation of replication forks and in the recruitment of other DNA replication related proteins. The MCM complex consisting of this protein and MCM2, 4 and 6 proteins possesses DNA helicase activity, and may act as a DNA unwinding enzyme. Cyclin D1-dependent kinase, CDK4, is found to associate with this protein, and may regulate the binding of this protein with the tumorsuppressor protein RB1/RB. Alternatively spliced transcript variants encoding distinct isoforms have been reported. [provided by RefSeq, Jul 2008] (NCBI Entrez Gene Database, 4176)
Set type: biological term
Association: gene-biological term associations from literature-supported statements describing functions of genes
Measurement: association by literature curation

Genes (25):
CCNA2, CCND1, CCND3, CDK1, CDK2, CDKN1B, EGFR, EIF3E, ILK, ITGA7, MCM2, MCM3, MCM7, MCM8, MCMBP, MIR106B, MIR25, MKI67, MYCN, PLK1, PTEN, RACK1, TP63, TRIM29, UBE2C
